microRNA set: Diabetes Mellitus
Species: Homo sapiens
Database: miEAA, miRWalk Diseases mature

microRNAs (3):
- hsa-miR-30a-5p
- hsa-miR-503-5p
- hsa-miR-126-3p
